PAX7 (paired box 7)
Homo sapiens, ChEA3 tissue library, brain

Content: genes co-expressed with the factor in samples of this tissue

Co-expressed genes (300):
CTB-63M22.1, RPSA, IGDCC3, RPS13, RPS2, NOP53, RPL10A, AC090498.1, AC016739.2, ZNF90, RPL11, RP4-765C7.2, DTX4, PCDH8, RPS26, HES5, RPL7A, RPL13, RPL12, RPS24, RPL28, RPS16, RPL19, RPS21, SOX3,
IGF2BP1, RPL13A, RANBP1, RPL36, ACKR3, RPL22, RPS17, RP11-36C20.1, NACA, RP11-864N7.2, ECI1, RP11-452G18.2, RPS8, HNRNPM, RGMA, TSPAN18, RPL35, RPL18, RPS27, RPS10, RPL32, RPS12, RPL30, CENPV, IRX3,
RPL24, FAU, PABPN1, ANP32B, RPLP2, RPS23, RPS29, AC010970.2, RP11-621K7.1, AC006386.1, AC012005.1, STAB1, RPL17, PABPC1, RPS25, FBL, RPL27, AC018738.2, SNRPA, RPS28, AC000089.3, RPL6, RPL38, TMA7, PAX3,
EEF1B2, BTF3, RPLP0P2, RPS15, AC107983.4, RPL23, RP11-475C16.1, RPS5, LRRC75A, RPL36A, RPS6, RP11-254G11.1, RPS20, RACK1, RPL23AP42, RPL18A, RPL35A, YBX1, RPL26, RP11-314A20.1, TCF3, HES4, SELENOH, POU3F2, RP11-691N7.6,
C1QBP, WNT7A, RPL27A, ZFP36L1, RPL14, RPL31, TYMS, ATP5F1AP2, RPL17-C18orf32, HOXB4, SERBP1, YIPF2, RPL5P3, SMARCD1, SLC25A3, RPL4, EIF3CL, PHB2, RPL37A, NDUFC2-KCTD14, CDT1, LOC102724594, NACA4P, HNRNPAB, RPS7,
FAM110A, CBX1, RPL36AL, ODC1, LSM4, OR51A9P, ANKRD19P, PCBP1, GATC, CTD-2287O16.1, ZNF428, RPL23A, CHAF1A, UQCRH, CRABP2, MEX3A, RPS18, H3-3A, DEK, RPS28P7, RPLP0, BOC, COX5A, RPL37, PCBP2,
SLC25A6, IRX5, RP11-302I18.1, RP11-421B23.2, UBA52, EIF3F, RP5-866L20.2, PRICKLE4, PDCD5, RP6-29D12.2, SNRPD1, ANAPC11, RPS12P5, BOLA3P2, RP11-464I4.1, RPL10, ATP5MG, CTC-436K13.4, MSI1, CNPY2, RCOR2, ILF3, BRD7, MRPS35P2, UHRF1,
AC005042.3, BORCS8P1, RP3-476K8.4, RP11-448N11.1, ANKRD54P1, RPL5, SNRPB, RP5-824H1.1, MRPS17P9, TOMM6, RPL23AP76, SNRPF, RPS2P46, RP11-324J13.1, RP11-507A3.1, NME2, RP11-449D8.3, NME4, LARP7P3, SNRPD3, RP11-18O11.2, SNRPC, HS3ST3A1, HNRNPD, RPLP1,
TRBV7-7, GRPEL2P3, MTND5P34, DEFB133, TRBV23OR9-2, TRBV24OR9-2, OR5AQ1P, AC073850.6, MARCKSL1, RP11-324E6.4, RP11-1324A7.2, TRBV22OR9-2, RP11-228O6.2, CSTP2, RP11-618I10.3, TRBV6-9, RP11-138A23.1, RP11-149P14.1, FAM90A8, SMCO4P1, AP000350.8, EIF3K, FCF1P9, POLR2LP1, NPPC,
CTD-2331H12.9, RP11-143N13.4, RP11-292K15.1, PIGL, FTLP18, AC004062.2, OR8Q1P, RPL22P5, USP9YP35, YWHAEP2, RP11-541G7.4, RP11-567B20.1, DNM1P49, RP11-541H12.1, PRR20FP, RPL30P6, AC114755.2, RP11-639F1.1, RP11-790I12.3, RPL31P13, RP11-366N18.5, RP5-964H19.4, SPRR2C, BAK1P2, RP11-630H24.3,
ELOCP15, ELOCP8, RP11-1396O13.14, RP11-100N3.2, RFPL4AP7, IGLJ6, TRAPPC2P4, RP11-160C18.4, MTND3P3, SSX19P, RP11-557C9.3, RP11-148O7.2, AC026185.1, RP11-221H10.1, CTD-2206N4.1, IGLV3-7, FUS, AC015818.6, AC005794.1, CYP2C59P, RP5-1014O16.9, LL22NC03-48A11.14, AC004866.1, RP11-73B8.3, RP1-90J4.2,
CTD-2008P7.7, MTND4P17, CASP1P1, OR5J2, RP11-468N14.8, AC013286.1, RP11-700E23.3, RP11-1O2.2, RP1-197O17.3, BRK1P2, OR7G15P, RPL37P21, HPRT1P3, CH17-212P11.6, RP11-275O4.4, SYF2P1, AL591704.9, RP11-136B18.1, AC087499.8, MRPS17P3, RP11-776A13.4, IGHV7-27, IGLV3-6, IGHVIII-5-1, RP11-413N13.1
